# cellular response to actinomycin D

Organism: Macaca mulatta
Source: Gene Ontology annotations
Aspect: biological process
Evidence codes: IEA electronic annotation

Any process that results in a change in state or activity of a cell (in terms of movement, secretion, enzyme production, gene expression, etc.) as a result of an actinomycin D stimulus.

Genes annotated directly (1):
- TP53 (tumor protein p53): involved in, IEA

Identifier: GO:0072717
Parent terms: is a cellular response to antibiotic; is a response to actinomycin D; is a cellular response to nitrogen compound; is a cellular response to oxygen-containing compound
